Organism: Rattus norvegicus
Source: miEAA, miRWalk Pathways mature

microRNAs (8):
rno-miR-1-3p rno-miR-133b-3p rno-miR-206-3p rno-miR-24-3p rno-miR-290 rno-miR-320-3p rno-miR-378a-3p rno-miR-384-5p

microRNA set: rno04914 Progesterone mediated oocyte maturation
